GO term: MAP kinase kinase activity
Species: Arabidopsis thaliana
Database: Gene Ontology annotations
Description: Catalysis of the concomitant phosphorylation of threonine (T) and tyrosine (Y) residues in a T-X-Y motif in the activation loop of a MAP kinase (MAPK) substrate.
Identifier: GO:0004708
Synonyms: ERK activator kinase activity; MAPK activator activity; MAPKK activity
Parent terms: is a protein serine/threonine/tyrosine kinase activity
Aspect: molecular function
Evidence codes: IBA biological aspect of ancestor; IDA direct assay; IEA electronic annotation; ISS sequence or structural similarity; TAS traceable author statement

Genes annotated directly (12):
- MAPKKK20 (mitogen-activated protein kinase kinase kinase 20): enables, IDA PMID:28848569
- MEK1 (MAP kinase/ ERK kinase 1): enables, IDA PMID:10759527; TAS PMID:12119167; IEA
- MKK10 (MAP kinase kinase 10): enables, TAS PMID:11875555; IEA
- MKK2 (MAP kinase kinase 2): enables, TAS PMID:12119167; IDA PMID:15225555; IEA; ISS PMID:9878570
- MKK3 (mitogen-activated protein kinase kinase 3): enables, IDA PMID:17933903; IEA; IBA
- MKK4 (mitogen-activated protein kinase kinase 4): enables, IDA PMID:9878570; IEA
- MKK5 (MAP kinase kinase 5): enables, IEA
- MKK6 (MAP kinase kinase 6): enables, TAS PMID:11875555; IDA PMID:19000167; IEA
- MKK7 (MAP kinase kinase 7): enables, TAS PMID:11875555; IEA
- MKK8 (MAP kinase kinase 8): enables, TAS PMID:11875555; IEA
- MKK9 (MAP kinase kinase 9): enables, TAS PMID:11875555; IDA PMID:18693252; IEA
- PPK1 (putative protein kinase 1): enables, IEA
